# clathrin coat of coated pit

Organism: Bos taurus
Source: Gene Ontology annotations
Aspect: cellular component
Evidence codes: IBA biological aspect of ancestor; IEA electronic annotation; IMP mutant phenotype

The coat found on coated pits and the coated vesicles derived from coated pits; comprises clathrin and the AP-2 adaptor complex.

Genes annotated directly (2):
- EPS15L1 (epidermal growth factor receptor pathway substrate 15 like 1): part of, IBA
- ARRB1 (arrestin beta 1): part of, IMP PMID:19710023

Genes annotated directly: part of, IEA (5):
- CLTA (clathrin light chain A)
- PICALM (phosphatidylinositol binding clathrin assembly protein)
- EPS15 (epidermal growth factor receptor pathway substrate 15)
- CLTB (clathrin light chain B)
- CLTC (clathrin heavy chain)

Further genes annotated to more specific terms (7):
SLC18A3, AP2M1, AP2A2, STON1, AP2B1, AP2S1, TBC1D5

Identifier: GO:0030132
Parent terms: is a clathrin coat; is a plasma membrane protein complex; part of clathrin-coated pit
Child terms with annotated genes: AP-2 adaptor complex (8)
